UBE3B (Homo sapiens): relations recorded in curated interaction databases

UBE3B interacts with BET1L (BioGRID) [PMID 35271311]; CALM1 (BioGRID) [PMID 28003368, 33961781, 35271311]; CALM2 (BioGRID) [PMID 28003368, 33961781, 35271311]; CALM3 (BioGRID) [PMID 28003368, 33961781, 35271311]; CALML3 (BioGRID) [PMID 33961781]; CAPZB (BioGRID) [PMID 35271311]; CBS (BioGRID) [PMID 26344197]; CDC34 (BioGRID) [PMID 33298911]; DLK1 (IntAct/BioGRID) [PMID 26186194, 28514442, 33961781]; EDC4 (BioGRID) [PMID 35271311]; EFCAB2 (BioGRID) [PMID 33961781]; ELOVL1 (BioGRID) [PMID 35271311]; GPAT3 (BioGRID) [PMID 35271311]; GPR182 (BioGRID) [PMID 33961781]; HRAS (BioGRID) [PMID 30655611]; IFI30 (IntAct/BioGRID) [PMID 26186194, 28514442, 33961781]; IQCB1 (IntAct/BioGRID) [PMID 21565611]; LIG1 (BioGRID) [PMID 35271311]; LMNB1 (BioGRID) [PMID 35271311]; MAN1A2 (BioGRID) [PMID 35271311]; MYC (BioGRID) [PMID 33298911]; MYL12B (BioGRID) [PMID 33961781]; MYL4 (BioGRID) [PMID 33961781]; NAPA (BioGRID) [PMID 35271311]; NAPG (BioGRID) [PMID 35271311].
UBE3B interacts with ORAI1 (BioGRID) [PMID 35271311]; PGRMC1 (BioGRID) [PMID 31067491]; POLR2A (BioGRID) [PMID 26344197]; RAC1 (IntAct/BioGRID) [PMID 27173435]; S100B (BioGRID) [PMID 33961781]; SCD (BioGRID) [PMID 35271311]; SEC16A (BioGRID) [PMID 35271311]; SEM1 (IntAct/BioGRID) [PMID 24811749]; SNF8 (BioGRID) [PMID 35271311]; TOP2A (BioGRID) [PMID 35271311]; TOP3B (BioGRID) [PMID 35748872]; UBB (BioGRID) [PMID 35271311]; USP1 (BioGRID) [PMID 35271311]; VAMP4 (BioGRID) [PMID 35271311]; VAMP8 (BioGRID) [PMID 35271311]; VPS28 (BioGRID) [PMID 35271311].